Phenotype: increased cornea size
Species: Mus musculus
Database: Mouse Genome Informatics, Mammalian Phenotype annotations of single-gene genotypes
Description: increased average size of one or both corneas
Identifier: MP:0031500
Synonyms: enlarged cornea; enlarged corneas; increased corneal size; large cornea; large corneas; macrocornea
Parent terms: is a abnormal cornea size

Genes whose perturbation gives this phenotype (1):
- Sh3pxd2b (SH3 and PX domains 2B): Sh3pxd2b<Gt(GST_1527_E5)Lex>/Sh3pxd2b<Gt(GST_1527_E5)Lex> PMID:20137777
